Organism: Homo sapiens
Source: miEAA, miRTarBase mature

microRNAs (47):
- hsa-miR-455-3p
- hsa-miR-5690
- hsa-miR-6746-5p
- hsa-miR-6849-3p
- hsa-miR-3689d
- hsa-miR-3662
- hsa-miR-621
- hsa-miR-5588-3p
- hsa-miR-34b-5p
- hsa-miR-940
- hsa-miR-7847-3p
- hsa-miR-2682-5p
- hsa-miR-4252
- hsa-miR-6808-5p
- hsa-miR-1247-3p
- hsa-miR-4478
- hsa-miR-377-5p
- hsa-miR-3929
- hsa-miR-6516-5p
- hsa-miR-550b-2-5p
- hsa-miR-4537
- hsa-miR-6086
- hsa-miR-7160-5p
- hsa-miR-6499-3p
- hsa-miR-3714
- hsa-miR-6134
- hsa-miR-6880-5p
- hsa-miR-1227-3p
- hsa-miR-20b-3p
- hsa-miR-665
- hsa-miR-5186
- hsa-miR-6851-5p
- hsa-miR-873-5p
- hsa-miR-3121-3p
- hsa-miR-545-5p
- hsa-miR-1179
- hsa-miR-4293
- hsa-miR-5692a
- hsa-miR-6771-5p
- hsa-miR-6893-5p
- hsa-miR-449c-5p
- hsa-miR-1244
- hsa-miR-548an
- hsa-miR-2114-5p
- hsa-miR-7977
- hsa-miR-4649-3p
- hsa-miR-6799-5p

microRNA set: MARVELD2
